microRNA set: UCCUACA
Species: Homo sapiens
Database: miEAA, miRBase Seed family mature

microRNAs (1):
hsa-miR-155-3p
